osteogenesis imperfecta type 9
Saccharomyces cerevisiae S288C, Alliance of Genome Resources disease annotations

An osteogenesis imperfecta that has material basis in mutation in the PPIB gene on chromosome 15q22.

Identifier: DOID:0110349
Synonyms: OI9; OI, Type IX; Osteogenesis Imperfecta, Sillence Type II-III, Without Abnormality of Type I Collagen; osteogenesis imperfecta type IX; PPIB-RELATED CONDITION
Parent terms: is a autosomal recessive disease; is a osteogenesis imperfecta
Evidence codes: IEA electronic annotation

Associated genes (2):
- CPR5 (peptidylprolyl isomerase family protein CPR5): implicated via orthology, IEA based on PPIB (Hsa), Ppib (Mmu)
- CPR2 (peptidylprolyl isomerase CPR2): implicated via orthology, IEA based on PPIB (Hsa), Ppib (Mmu)
